Compound: ML213 Analog
Species: Homo sapiens
Database: Probes & Drugs

Targets (4):
- FTL (ferritin light chain): biochemical pActivity 4.5
- NPC1 (NPC intracellular cholesterol transporter 1): biochemical pActivity 5.4
- RAB9A (RAB9A, member RAS oncogene family): biochemical pActivity 5.55
- RORC (RAR related orphan receptor C): biochemical pActivity 4.45
